Factor: RBMX (RNA binding motif protein X-linked)
Organism: Homo sapiens
Source: GTRD 20.06
Method: at least one ChIP-seq meta-cluster of the factor in the promoter, -1000 to +100 bp from the transcription start site

Bound genes (12):
- EEF1A1 (eukaryotic translation elongation factor 1 alpha 1)
- ENSG00000215210
- ENSG00000230021
- ENSG00000263963
- MIR7-3 (microRNA 7-3)
- MIR7-3HG (MIR7-3 host gene)
- MT-RNR1 (mitochondrially encoded 12S RNA)
- MT-TF (mitochondrially encoded tRNA phenylalanine)
- MTCO3P12 (MT-CO3 pseudogene 12)
- MTND5P11 (MT-ND5 pseudogene 11)
- RBMX (RNA binding motif protein X-linked)
- SNORD61 (small nucleolar RNA, C/D box 61)
